Organism: Drosophila melanogaster
Source: FlyEnrichr library GO Biological Process 2018
Set type: genes annotated to a Gene Ontology biological process

Genes (11):
Iswi, Chrac-16, Ino80, Nurf-38, Caf1-55, Chd3, E(bx), NC2beta, Acf, Mi-2, Chrac-14

Set: nucleosome mobilization (GO:0042766)
